Gene list: mam
Organism: Homo sapiens
Source: Harmonizome dataset GeneRIF Biological Term Annotations
Set type: biological term
Association: gene-biological term associations from literature-supported statements describing functions of genes
Measurement: association by literature curation

Genes (11):
- AKT1 (AKT serine/threonine kinase 1)
- ERO1A (endoplasmic reticulum oxidoreductase 1 alpha)
- HLA-DRA (major histocompatibility complex, class II, DR alpha)
- HTR1B (5-hydroxytryptamine receptor 1B)
- MDGA1 (MAM domain containing glycosylphosphatidylinositol anchor 1)
- MDGA2 (MAM domain containing glycosylphosphatidylinositol anchor 2)
- SIGMAR1 (sigma receptor chaperone 1)
- TLR2 (toll like receptor 2)
- TLR4 (toll like receptor 4)
- TMX1 (thioredoxin related transmembrane protein 1)
- TMX2 (thioredoxin related transmembrane protein 2)
